# hereditary spastic paraplegia 54

Organism: Rattus norvegicus
Source: Alliance of Genome Resources disease annotations
Evidence codes: IEA electronic annotation

A hereditary spastic paraplegia that has material basis in mutation in the DDHD2 gene on chromosome 8p11.

Associated genes (3):
- Sec23ip (SEC23 interacting protein): implicated via orthology, IEA based on DDL1 (Sce)
- Ddhd2 (DDHD domain containing 2): implicated via orthology, IEA based on DDHD2 (Hsa), DDL1 (Sce), Ddhd2 (Mmu)
- Ddhd1 (DDHD domain containing 1): implicated via orthology, IEA based on DDL1 (Sce)

Identifier: DOID:0110806
Synonyms: autosomal recessive spastic paraplegia 54; autosomal recessive spastic paraplegia type 54; DDHD2-RELATED DISORDERS; SPG54
Parent terms: is a autosomal recessive disease; is a hereditary spastic paraplegia
